Organism: Homo sapiens
Source: Probes & Drugs

Targets (22):
- ALDH1A1 (aldehyde dehydrogenase 1 family member A1): biochemical pActivity 4.4
- CYP1A2 (cytochrome P450 family 1 subfamily A member 2): biochemical pActivity 7.1
- CYP3A4 (cytochrome P450 family 3 subfamily A member 4): biochemical pActivity 4.5
- GABRA1 (gamma-aminobutyric acid type A receptor subunit alpha1): biochemical pActivity 6.97
- GABRA2 (gamma-aminobutyric acid type A receptor subunit alpha2): biochemical pActivity 5.7
- GABRA3 (gamma-aminobutyric acid type A receptor subunit alpha3): biochemical pActivity 5.75
- GABRA4 (gamma-aminobutyric acid type A receptor subunit alpha4): biochemical pActivity 6.82
- GABRA5 (gamma-aminobutyric acid type A receptor subunit alpha5): biochemical pActivity 5.94
- GABRA6 (gamma-aminobutyric acid type A receptor subunit alpha6): biochemical pActivity 6.82
- GABRB1 (gamma-aminobutyric acid type A receptor subunit beta1): biochemical pActivity 6.82
- GABRB2 (gamma-aminobutyric acid type A receptor subunit beta2): biochemical pActivity 6.82
- GABRB3 (gamma-aminobutyric acid type A receptor subunit beta3): biochemical pActivity 6.82
- GABRD (gamma-aminobutyric acid type A receptor subunit delta): biochemical pActivity 6.82
- GABRE (gamma-aminobutyric acid type A receptor subunit epsilon): biochemical pActivity 6.82
- GABRG1 (gamma-aminobutyric acid type A receptor subunit gamma1): biochemical pActivity 6.82
- GABRG2 (gamma-aminobutyric acid type A receptor subunit gamma2): biochemical pActivity 6.82
- GABRG3 (gamma-aminobutyric acid type A receptor subunit gamma3): biochemical pActivity 6.82
- GABRP (gamma-aminobutyric acid type A receptor subunit pi): biochemical pActivity 6.82
- GABRQ (gamma-aminobutyric acid type A receptor subunit theta): biochemical pActivity 6.82
- HPGD (15-hydroxyprostaglandin dehydrogenase): biochemical pActivity 4.5
- HSD17B10 (hydroxysteroid 17-beta dehydrogenase 10): biochemical pActivity 4.7
- KDM4E (lysine demethylase 4E): biochemical pActivity 4.5

Compound: CL 218872
